Kinase: ACVRL1 (activin A receptor like type 1)
Species: Homo sapiens
Database: KEA3, STRING.bind library
Content: physical partners from STRING

Interacting proteins (44):
ACVR1B, ACVR1, ACVR2A, CAV1, PPP1CA, MAGI3, KIAA1614, TGFB1, BMPR2, PARD6B, SMAD2, TGFBR2, SMAD9, PATJ, CASK, CSNK2B, TGFB3, BMPR1B, SGK3, FKBP1A, SMAD1, BMP10, SMAD4, GRID2IP, PDZD2,
NOS3, LNX1, SMAD3, DLG5, A1BG-AS1, INHBA, PARD6A, SMAD6, ACVR2B, SMAD7, ENG, SMAD5, IGDCC3, AMHR2, TGFBR1, GDF2, BIRC6, BMPR1A, PARD6G
